Organism: Homo sapiens
Source: Harmonizome dataset CTD Gene-Chemical Interactions
Set type: chemical
Association: gene-chemical associations by manual literature curation
Measurement: association by literature curation

Genes (10):
- BIRC5 (baculoviral IAP repeat containing 5)
- CASP3 (caspase 3)
- CASP8 (caspase 8)
- CASP9 (caspase 9)
- CYBB (cytochrome b-245 beta chain)
- NFKBIA (NFKB inhibitor alpha)
- NOS2 (nitric oxide synthase 2)
- PARP1 (poly(ADP-ribose) polymerase 1)
- RAD51 (RAD51 recombinase)
- RELA (RELA proto-oncogene, NF-kB subunit)

Gene list: Prodigiosin
A member of the class of tripyrroles that is a red-coloured pigment with antibiotic properties produced by Serratia marcescens. (Chemical Entities of Biological Interest Ontology, CHEBI_82758)
Link: http://ctdbase.org/detail.go?type=chem&acc=D011353
